lymphoplasmacytic lymphoma
Homo sapiens, Alliance of Genome Resources disease annotations

A B-cell lymphoma characterized by the accumulation of monoclonal cells in the bone marrow and peripheral lymphoid tissues, and associated with the production of serum immunoglobulin M (IgM) monoclonal protein.

Identifier: DOID:0060901
Synonyms: familial Waldenstrom's macroglobulinaemia; familial Waldenstrom macroglobulinaemia; familial Waldenstrom macroglobulinemia; familial Waldenstroms macroglobulinaemia; immunocytoma; lymphoplasmacytic lymphoma with IgM gammopathy
Parent terms: is a lymphoproliferative syndrome; is a vascular hemostatic disease; is a plasma cell neoplasm; is a B-cell lymphoma; is a Paraproteinemias; is a macroglobulinemia
Evidence codes: IAGP association of genotype and phenotype; IDA direct assay; IEP expression pattern

Associated genes (7):
- CXCR4 (C-X-C motif chemokine receptor 4): implicated, IDA PMID:24711662
- FCGR3A (Fc gamma receptor IIIa): implicated, IAGP PMID:21564078; IAGP PMID:15659493
- GPX3 (glutathione peroxidase 3): marker, IEP PMID:32763516
- IL10 (interleukin 10): implicated, IAGP PMID:19573080
- IL6 (interleukin 6): implicated, IAGP PMID:19573080
- IRF4 (interferon regulatory factor 4): marker, IEP PMID:23355206
- MYD88 (MYD88 innate immune signal transduction adaptor): implicated, IAGP

Shown not to apply (1):
- IL6 : not implicated, IAGP PMID:19573080
